m1 part of paranigral nucleus
Mus musculus (genes given as human orthologs), Harmonizome dataset Allen Brain Atlas Adult Mouse Brain Tissue Gene Expression Profiles

Set type: tissue
Association: gene-tissue associations by differential expression of gene across tissues
Measurement: gene expression by in situ hybridization

High expression (663):
DUSP22 CHRNA1 AHCTF1 UGT1A1 CHRNA5 TACR3 KLHL1 ARID1B CSNK1G3 CD69 CASR EGFR SDC2 MMP23B VAPB ACMSD FOXA1 SLC25A13 CMKLR1 OR52H1 SLC39A4 FZD2 RTP2 RAB9A PAX7
RSAD2 NTF3 SLC6A3 FGF3 CFAP20DC USHBP1 EN1 CHRDL1 DPH2 SLC17A8 CHRNA2 NTSR1 ANKK1 IFIT1 P2RX3 CREBZF RGN IL31RA EXOSC10 ART5 SPMAP1 GHR AIDA HTR1A TYW5
SNAPC1 TNN ITPK1 ACP7 WNT5A DHTKD1 SPMAP2L RET PKD1L2 HCAR2 BLOC1S3 EBPL DNER GRP SGCZ KANSL1L PATE2 RNF152 MYD88 CHRNB3 ZDHHC11 GPR19 HAUS6 NMRAL1 CTNNA1
ARRDC2 CHRM5 TRAPPC5 NTN1 SHCBP1 CD70 DDC PFAS NFYA PRR5L KCND3 SERPINA11 HINT2 ZNF804B PARM1 COL11A1 KLF11 PGC MGAM APBA1 PAX3 KBTBD2 SRFBP1 NOTO FRMD4A
CRISP1 C2orf80 IQCJ DCTN3 AGMO LRRC55 OR4D5 MAB21L1 SLC46A2 GRN MSH3 SLC38A5 IRX3 TMTC4 CNTRL SLC15A3 BTK BBS4 CFAP97 CHRNB2 PCDHB3 AP3B1 TWIST2 SERPINA10 CNTLN
AKR1B1 LPAR1 GSC2 AP3S2 DDX42 MAGEE1 NHLH2 CMBL GLRX2 TBC1D8B CCT7 GLCE NTRK1 NTRK3 ITGAM DCC GABRP KCTD21 TMEM33 PPP1R3D MS4A13 BACE1 CYP17A1 LPCAT3 BNIP3L
RP1L1 CACYBP TSPAN6 MEIS3 GHSR A1BG SLC6A1 YEATS4 CADPS2 C14orf93 CASTOR2 IQUB ROPN1L MBOAT1 XRN2 MCEMP1 MRC1 ADGRV1 ARRDC3 ZCCHC17 CLDN5 GCH1 ADH4 TEX11 SDSL
ALDH1A1 PCDHGA2 LTBP1 INSYN1 COLGALT1 LRRC3B PSD4 CSF1 GLS NSUN4 B3GALT4 SLC6A13 BECN1 IGSF10 SLC22A6 IL7R ABCC4 SH2D1A CRISPLD2 CFAP251 ANKRD24 XRCC3 NSUN3 CD93 ERBB4
CSHL1 CR2 PPM1N ATG2B NOXA1 CLK1 MUSTN1 SLC18A2 PBDC1 CHCHD1 IZUMO1 SLC9B2 CDC16 EPHB4 PTGR2 CFD TBATA ADH5 RRH SNX33 SCRN1 VPS18 FAM174C EBF2 PBX3
DCTN4 OTOA DENND2B DNAI4 CNR2 EPCAM PLB1 EQTN A4GALT MYL9 GPRC6A DRAM1 DNAJC1 SIRT4 GFRA1 LCLAT1 NHLH1 CRYBA2 TSPAN8 DBX1 ELAVL3 KCNG3 DPYD SUCO SPATA7
ZBTB39 CLIP2 ZFYVE16 FBN1 RLN1 SHCBP1L ILF3 DDX3X CACNA2D2 ENPP1 CACNG4 PDE3A VASH2 LUM SYCE3 KRTCAP2 GLRA2 ELMOD2 PTPRU ZNF91 CARMIL3 ACOX1 VSIG1 ARID1A NUP155
FOXA2 BLOC1S4 NUP210 ATG9B MARVELD1 VPS52 USP37 SMARCA1 CYTH1 ITGB1 ASNSD1 DLK1 PATZ1 GRIP2 ARMC12 ANKRD6 KLHL5 RSL24D1 C1S PLIN3 EOGT NLRC4 SPG7 C11orf58 ZNF865
PTP4A3 SLCO2A1 ARID4B KLF2 SLC10A4 FAM184A SMOC1 LSAMP HACD4 WFDC1 COLEC12 ECH1 LOC102723899 ANGPTL3 KMT5B TPD52 AP2A1 TIMCC CRIP1 TRAP1 CISH NOTCH4 ARHGAP29 ABAT ZNF639
BRCA1 FGD6 BTG4 DENND6A CXCR3 DNLZ FKBP10 SERPINI2 TRIP11 MC3R OR52B2 TFPI SUSD3 HGD BORCS7 EBF1 FIGN PALLD JAML IRX1 FLT3LG STAT6 CDH8 NOX4 ZBED5
DCAF11 GET1 SCG5 KRT84 OPN4 MAPK1IP1L FDFT1 FAM193A SCG2 F2R CUBN TNIP3 AMIGO3 CYYR1 RAD51 MACROH2A2 CTBP1 APOE MPPED2 IGFBP3 SHISA6 CREBRF HSPA13 SLC6A4 C19orf38
FAM181B SLC16A3 SNRPD2 PURG EPHX3 CLPX LPL COX19 PTGER1 DACH2 SLC25A11 PCDHB16 SGCD NEDD9 CLNK CBLN4 ST6GALNAC3 MICU2 HOXD8 ANTXR1 PLPP5 SH2D7 EPB41L4A ERP44 OR1J1
FAM3C SLC6A12 CHCHD4 KCNQ4 FLRT3 DRAM2 FAM169A TNFRSF13C PTCHD3 USF3 ERO1A FCGR2B CKAP2L UNC45B RUSC2 EBI3 SLC16A5 GPI GRPEL2 THOC5 XBP1 NDRG2 C18orf54 SAMHD1 CIRSR
MRPS31 ASIC3 NME5 WIPF2 LYPD3 SLC25A43 DNA2 RASA1 LRCH1 IDI1 QPRT CREB1 TGIF2 SI POLB YWHAQ H2BC18 RAP1B TMPO PLOD2 DCSTAMP SEPTIN12 NOS3 CALML5 RAD51C
PNOC DRD2 PEX14 HNMT CHCHD5 PABPN1 PPCDC GPR22 SLCO3A1 GMPS CHCHD3 PCDHA2 CNTN1 ARID3B LOC100129361 KEAP1 SPIDR CACNB2 BMP8A MCM3 LCTL MYH13 TSPAN3 RIMKLB SLFNL1
GPR65 IL5 ITGAE MCRIP1 COX7B SEPTIN3 SACK1D PCDHA3 GASK1A TOMM40L CFB ANKRD65 DPT HEPHL1 AGGF1 MAN1B1 EPHA6 SERPINB4 BATF3 PTHLH IGFALS MEX3C SPOPL IDH1 CNBD2
BPNT1 HJV GPR160 DNAAF19 MYOM3 CDH20 ANXA1 C11orf86 CYTH4 SLFN5 AGPAT4 USE1 FGD5 MRPS34 WTIP TAS2R41 AK2 OASL CXCL12 ACACB ESAM DENND2C UBA2 GALNT15 LIX1
GRM6 GYS2 ZFP3 PCDHAC1 HDAC5 GSDMA POU2AF3 IPO9 AGPAT2 MOK CCNDBP1 PAPPA CERS2 HHAT NR2F2 AASDHPPT OBI1 SARDH SNAPC3 ARHGEF6 TMEM39B USP51 FLT1 SLC33A1 CDHR2
CDH13 STAT4 CPNE1 RIT2 B3GAT1 PALB2 COL11A2 UBL4B IGF1 CDH1 VIT MTHFR VPS50 OR2C1 GFRA3 PAX4 PRR18 VHL LCN9 SNTG2 HMCN1 ASCL1 CDC6 GPR179 PAH
RNF135 CHRNB1 CRTC3 AKR7A2 OR6K2 ZNF180 ALDH3B1 RPL27A PTGIS PLOD1 TMEM79 MTNAP1 LAMC1 CTXN2 USP40 PNPLA2 SOX14 IL10RB PSMG3 AVPR1A AP5B1 ARL2BP SLC2A4 CMA1 NOM1
PTGS2 DDAH1 ADGB IL20RB CLSPN TLE5 PIK3R4 KANK4 ATAT1 MATCAP1 OPN1LW AJUBA DOCK11 FAH ETNK2 SDAD1 BET1 ITK APOC2 ACACA ENPP5 LAMP3 APOOL RNF7 DENND1B
POLR3G RBMS3 RNASE10 ELF2 LRRC8A CREB5 GPER1 CYS1 SGK2 SLC7A5 NAA50 USF2 ZFP57 GLRA3 TCTA IL36B WDR77 SDK1 B3GALT1 UMOD IK PHB2 C4orf51 FSCN3 OGFOD3
PITX2 IL13RA1 CNTNAP4 MOB3B CFH VASH1 NTPCR KCNK9 DDX17 RBM4 IVD SWSAP1 NANOG

Low expression (635):
SLC10A5, LCMT2, OAS3, PEBP4, SEPHS2, TBC1D2, BAG4, ANGEL1, OBSCN, GPR63, TAF1C, ITPRIP, HEY2, TBC1D22B, SELENBP1, SOST, AP4S1, MLLT10, RAB4B, ZNF469, THOC2, MSC, MANBAL, JPT2, DUOX1,
OR5AR1, CAPG, TMEM215, KATNIP, ERP27, FOXR2, DDX46, KCNS2, IQCC, DNAH10, POLR2E, LGR4, SPP2, QTRT2, ATP4B, DRC5, TBP, TPRG1, JAZF1, TEX46, PIWIL1, IL18RAP, CA7, LOC646862, PRKD3,
XPO5, VPS45, HIRA, PLCH2, KLHL12, PRADC1, C3orf62, RALY, ZDHHC18, MAFB, SNTB2, ELAPOR2, APBA2, SOX30, FIRRM, LRRC1, UNC13D, ADGRD1, ETV1, MRPL41, VEGFC, SPATA46, ITGB1BP2, IL6, LZTS1,
STPG3, FAM228A, NOC4L, SLC12A9, TNFSF8, PINX1, CSTF1, TENT4B, GALK2, PRP4K, TLN2, LPP, DDX28, SLC26A9, JAGN1, TRIM42, C19orf67, PIM3, THAP12, ATL2, CA11, DMRTC2, CSNK2A2, PUS3, SCAMP2,
ODAD3, IMP4, CCDC159, LCN8, SCYL3, LRRK1, CENPK, TMEM102, PPIL4, SLC10A3, DHRS7B, S100A14, C16orf46, ACR, HIF1AN, ARF4, INSM1, WBP11, RAB5IF, RTN4RL2, SLCO5A1, SCMH1, BRPF1, IFT140, ACE2,
PLA2G4F, GIT1, SMYD4, PRELID3A, CZIB, ARL14EPL, FAM163B, MAPK14, SLC7A14, GK, RPS6KA1, TAF3, GIMAP1-GIMAP5, PATL1, RASL11B, CABCOCO1, TREH, PFKFB1, PLEKHO2, GDPD1, TMEM120A, INAVA, EIF1AD, GPR137C, SLC17A5,
RNF126, PRRG2, COX18, RABGEF1, TMEM267, OPA3, TBXA2R, ATP23, UPK2, HAT1, DDHD2, TADA3, CPLANE2, TMEM60, TOMM34, PHRF1, KLF8, SEMA6B, SKA1, B3GNT5, ZDHHC1, KCTD2, KRT34, ITPA, TRMT13,
LGALSL, SLC39A2, LVRN, YRDC, ORMDL2, ROBO3, MTR, ECHDC2, PGBDF, CREBBP, STOML3, SPIN4, ATP5MF-PTCD1, ZNF646, CTSW, ZFYVE26, PTPRR, NAALADL1, PRKCD, DIXDC1, WWC2, TEX56P, CFAP69, SLCO2B1, CDHR5,
CDCP1, RASA3, CXCR6, SUN3, RASL10A, KCNG1, GPBP1L1, PRKD2, ZNF287, HFM1, MTMR3, RAMP3, AMER3, KIF2B, CSTPP1, FAM221A, MED9, ZNF775, ETV3, SEH1L, WDR82, MLEC, SLC17A7, JPH1, C2orf69,
LACTB, RNF20, TBC1D9, CRTC1, STAC, LCN12, TOMM40, ADGRG7, MRPL53, KHDC4, DDA1, PDZD8, SPEM1, FRS2, BHLHA9, GPR39, EYA2, RPAIN, PGM5, SFMBT1, NCKAP1L, MYO1F, PRXL2C, AWAT1, NDUFB3,
G0S2, NFKBIZ, DHRS7, INTS7, LMNB1, VCPKMT, INTS6, HARS2, XPOT, CARMIL1, SDR9C7, SLC50A1, STK38L, NCAPD2, ZNF106, PHOSPHO1, BRIX1, PSMD6, EXOC4, DNAAF3, WNK4, RIPK1, TNFRSF13B, TMCO6, RFX2,
PDE10A, OOEP, IL13, ZBTB16, RBM22, C8A, TMEM167B, PIK3CB, GDNF, GLMN, OIT3, ODAD2, CCDC191, PEAK1, CWC27, HOMER3, PWWP2B, TP63, NFATC4, SRL, XRN1, KRT4, SEC16B, MSTN, ZNF638,
KIF9, LOC728763, ZBTB26, NPM2, BUD23, WDR13, FABP1, ZNF606, ZNF800, TEPSIN, RBP2, LLPH, HHIPL1, SLC66A2, SF3B5, CFAP53, WFDC9, RAB40B, PLEKHG4, SORBS1, ANXA6, IRAG2, CDC42SE1, EDN2, ZNF583,
C9orf50, TIPE2, FGF9, TCEANC2, MEF2A, GUCA2A, KCNV1, OXR1, GCC2, RPS6KB1, KCNA7, C6orf120, ZMYND10, HNRNPM, GSKIP, BTAF1, FEZF2, KAT6A, HMGXB4, TNNI2, NAT14, RASEF, PSCA, ZDHHC24, EID2,
TBX4, SOWAHA, DCUN1D3, GFY, CALU, DNAJB5, TNNC1, VNN1, FGFR1OP2, SLC29A2, ZNF235, SACK1A, PPP3R1, CYTH2, TRIM45, HYAL2, FBXO31, ARL5B, PIEZO2, CEP76, RAB38, RBFOX1, PTGES3L, MDGA2, TNFRSF25,
HYCC1, BCL2L11, UBA1, TOP1, DACT2, LBR, KLK8, SLC16A2, MTDH, ASGR2, NEUROD2, ST3GAL2, CLMB, PORCN, REV1, CDC42SE2, CDKN3, PAX2, OR52J3, TET3, GABRA5, CCDC110, LMTK2, OBP2B, IFT43,
FGD1, NFXL1, SLC4A11, C1orf210, EXOC3L1, MEIOC, CSE1L, ANKRD26, ANKRD45, TENT5D, MRPL33, RAI2, FADD, TBL3, NT5DC2, CCDC9, DPP9, DNAH14, UNC5C, EHD1, MCL1, RBM41, MBOAT2, ASPRV1, AFG3L2,
CIPC, IPPK, RPRD2, C11orf52, MAPKAPK3, TRIM71, CUL9, ZDHHC8, TFDP1, FKBP8, OR52B4, HPS6, ZNF668, ZNF48, ZBTB25, POFUT4, LYAR, GNG10, ARL13B, CCDC14, FNDC3B, SYTL1, NSD1, TESC, ARID3A,
ADH1C, TCF20, CYRIB, NSMCE3, TMEM17, EIF1AX, TRIM54, NAA40, TACC3, FBXL20, MOB3C, LALBA, PCDHB2, GBGT1, CD40LG, CLEC4F, TIMM21, RETREG3, TRAPPC6B, ACAP3, C1orf159, GTPBP2, SYN2, MYOF, TMEM131,
PPP1R3G, ADAM21, CENPE, CTU1, CLIP1, ZWILCH, ANKZF1, MAPK15, SPATA19, CYP1A2, SLC25A16, CCDC87, IL7, TOGARAM1, ZYG11A, ZKSCAN1, GORAB, NEK3, PSKH1, JAM2, CYP4A22, MESP2, KLHL28, MYCT1, MAP3K5,
TNFSF12, IL12RB1, GPATCH2L, NASP, HACL1, THRSP, SLC6A2, CENATAC, FYB2, GARIN2, CCDC33, RBMX, ABCC10, IRS2, KLF10, MUTYH, PHF5A, CDKL3, IL23A, KLF12, LSM3, CITED2, CTCF, KRTAP15-1, DEXI,
NOL9, METTL24, SDHAF2, TOR3A, SCYL2, PI16, PSMD2, IL21R, ADIPOR1, MCEE, CLMP, PIN1, ZNF507, HERC3, ANKRD9, TENT4A, KCNA4, EVA1C, RBM46, PPP3CA, SALL2, CIMIP2B, C4orf17, OSTF1, GATA6,
RNF146, TMEM71, ABHD16B, DUSP23, IL40, SVIL, CDC26, RUVBL2, LOC390937, YJU2B, HP, HEYL, MYORG, RFTN2, KNOP1, CDK8, HRH3, NPVF, MED25, CCL20, VGLL3, PLEC, COBLL1, KCTD18, WARS2,
R3HCC1L, UHRF2, PRR14L, TATDN1, ADCY1, POU4F2, ABO, HSPBAP1, CNTROB, MAGI3, SPOUT1, AIFM3, BORA, RFC5, GOLGA2, UBE2R2, GSTK1, MYOG, SHISA4, RNF181, MMP20, NAT10, HARBI1, SEPHS1, TMEM151A,
HAGH, ZBTB45, KLB, HMG20B, TADA1, ZNF282, TMEM212, SAP30L, SLC41A2, HOXC8, ATF7IP2, ZNF580, EEF1AKMT2, LOC152586, LOC101928220, SHLD2, PNCK, FLVCR1, STXBP5, TYK2, FAM171A1, OARD1, CAMKK1, VPS8, MTERF1,
MIER2, SEPTIN9, BORCS8, DCLK1, POR, EPC2, KCTD13, IFT20, TWIST1, TBX15
